integrin activation
Xenopus tropicalis, Gene Ontology annotations

The aggregation, arrangement and bonding together of an integrin, a heterodimeric adhesion receptor formed by the non-covalent association of particular alpha and beta subunits, that lead to the increased affinity of the integrin for its extracellular ligands.

Identifier: GO:0033622
Synonyms: integrin complex activation; integrin complex assembly
Parent terms: is a protein-containing complex assembly
Aspect: biological process
Evidence codes: IBA biological aspect of ancestor; IEA electronic annotation; ISS sequence or structural similarity

Genes annotated directly (3):
- fermt3 (FERM domain containing kindlin 3): involved in, IBA
- itgb1bp1 (integrin subunit beta 1 binding protein 1): acts upstream of or within, IEA
- cxcl12 (C-X-C motif chemokine ligand 12): acts upstream of or within, ISS
